Diacylglycerol acyltransferase 1 (DGAT1)
Therapeutic Target Database, successful target

Gene: DGAT1
Synonyms: Retinol O-fatty-acyltransferase; Diglyceride acyltransferase; Diacylglycerol O-acyltransferase 1; DGAT; Acyl-CoA retinol O-fatty-acyltransferase; ARAT; AGRP1; ACAT-related gene product 1
Class: Acyltransferase
EC number: EC 2.3.1.20
Function: Catalyzes the terminal and only committed step in triacylglycerol synthesis by using diacylglycerol and fatty acyl CoA as substrates. In contrast to DGAT2 it is not essential for survival. May be involved in VLDL (very low density lipoprotein) assembly. In liver, plays a role in esterifying exogenous fatty acids to glycerol. Functions as the major acyl-CoA retinol acyltransferase (ARAT) in the skin, where it acts to maintain retinoid homeostasis and prevent retinoid toxicity leading to skin and hair disorders.

Drugs by highest clinical status
Approved: Hesperetin (inhibitor)
Phase 3: LCQ908 (modulator)
Phase 1: AZD7687 (inhibitor); P-7435 (inhibitor)
Patented: Azole derivative 7 (inhibitor); Carbamide derivative 3 (inhibitor); T863 (inhibitor); Benzamide derivative 19 (inhibitor); Lactam derivative 5 (inhibitor); Pyridine-carboximide derivative 2 (inhibitor); PMID25470667-Compound-BAY744113 (inhibitor); Lactam derivative 4 (inhibitor); Lactam derivative 1 (inhibitor); Pyrazine carboxamide derivative 1 (inhibitor); Lactam derivative 3 (inhibitor); PMID25470667-Compound-AZD3988 (inhibitor); amidepsines (inhibitor); Pyridine-carboximide derivative 1 (inhibitor); Azole derivative 6 (inhibitor); Lactam derivative 2 (inhibitor); Pyridine-amide derivative 1 (inhibitor); Pyrazolo[1,5-a]pyrimidine derivative 28 (inhibitor); Pyrazolo[1,5-a]pyrimidine derivative 29 (inhibitor); PMID25470667-Compound-PF-04620110 (inhibitor); PMID25470667-Compound-Figure4-1A (inhibitor)
Discontinued in Phase 1: JTT-553 (inhibitor); DS-7250 (modulator)
Terminated: PF-04620110 (inhibitor)
